single-stranded DNA exodeoxyribonuclease activity
Xenopus tropicalis, Gene Ontology annotations

Catalysis of the sequential cleavage of mononucleotides from a free 5' or 3' terminus of a single-stranded DNA molecule.

Identifier: GO:0008297
Parent terms: is a DNA exonuclease activity, producing 5'-phosphomonoesters
Child terms with annotated genes: single-stranded DNA 3'-5' DNA exonuclease activity (4)
Aspect: molecular function
Evidence codes: IEA electronic annotation

Genes annotated directly (1):
- mgme1 (mitochondrial genome maintenance exonuclease 1): enables, IEA

Further genes annotated to more specific terms (4):
- pole (polymerase (DNA directed), epsilon, catalytic subunit)
- exd2 (exonuclease 3'-5' domain containing 2)
- polg (polymerase (DNA) gamma, catalytic subunit)
- meiob (meiosis specific with OB domains)
